# UUUCUUG

Organism: Arabidopsis thaliana
Source: miEAA, miRBase Seed family mature

microRNAs (1):
ath-miR3440b-5p
